Organism: Rattus norvegicus
Source: miRecords validated targets

Validated targets (4):
- RICS_predicted: PMID 16260724
- Mecp2 (methyl CpG binding protein 2): PMID 17994015; PMID 19843474
- Capn8 (calpain 8): PMID 18258830
- Mmp9 (matrix metallopeptidase 9): PMID 18258830

microRNA: rno-miR-132
